Organism: Drosophila melanogaster
Source: TargetScan Fly 7.2
Method: predicted from conserved seed matches in 3' UTRs; 8mer sites are usually the strongest, then 7mer-m8 and 7mer-A1

Predicted targets whose best site is 7mer-a1 (58):
5-HT7, ab, brp, CAH7, CanB, CG10011, CG10803, CG1172, CG12071, CG12075, CG13675, CG13731, CG15465, CG2818, CG34398, CG42700, CG42806, CG5550, CG7149, CG8468, CG9626, ClC-a, Cnx99A, cpx, Cyp12d1-p,
dao, Dlic, Dnz1, Eip63E, Eip63F-1, EloA, FER, how, Hsl, JTBR, Klp10A, Klp64D, kon, Mes2, nej, Oatp33Ea, PIG-L, ple, ReepA, Rich, Rnf11, S, spoon, Syt1, Tctp,
tou, trio, TwdlE, unc-5, Usp16-45, VAChT, wcy, wnd

Predicted targets whose best site is 7mer-m8 (85):
Ack AdoR Afti Atg18b att-ORFB BTBD9 btsz BuGZ CG11095 CG12605 CG13404 CG13739 CG13954 CG14687 CG16779 CG2698 CG34427 CG3764 CG43739 CG43897 CG44355 CG5098 CG5281 CG6418 CG6678
CG8399 CG8578 CG9919 Cht7 Coq2 CycD dib Dpp10 dpy Efa6 EndoA FASN1 fax Fmr1 GCS1 Gprk2 grh Gug Hil His3.3B HPS4 kel Lint-O lost mei-P26
mfrn Mst85C Mur2B Nadk1a Nin nudE Octbeta3R orb par-6 Pde9 Pld3 Ranbp21 Rcd6 Ret RhoGAP100F rngo santa-maria SCaMC SelR Sema2a Sfxn1-3 shakB side sit sky
Sod3 Spn Stacl sut1 thw Tsp97E Usp10 wit X11Lbeta Xe7

Predicted targets whose best site is 8mer (87):
- 5-HT2B (5-hydroxytryptamine (serotonin) receptor 2B)
- Ac13E (Adenylyl cyclase 13E)
- AdamTS-A (ADAM metallopeptidase with thrombospondin type 1 motif A)
- Alp10 (Alkaline phosphatase 10)
- Alp9 (Alkaline phosphatase 9)
- B4 (B4)
- Bgb (Big brother)
- bnl (branchless)
- Ccdc85 (Ccdc85)
- CG1090 (uncharacterized protein)
- CG10947 (uncharacterized protein)
- CG13654 (uncharacterized protein)
- CG13676 (uncharacterized protein)
- CG17159 (uncharacterized protein)
- CG32647 (uncharacterized protein)
- CG32720 (uncharacterized protein)
- CG34136 (uncharacterized protein)
- CG34376 (uncharacterized protein)
- CG3548 (uncharacterized protein)
- CG42322 (uncharacterized protein)
- CG42671 (uncharacterized protein)
- CG42741 (uncharacterized protein)
- CG4374 (uncharacterized protein)
- CG4612 (uncharacterized protein)
- CG46320 (uncharacterized protein)
- CG5850 (uncharacterized protein)
- CG5916 (uncharacterized protein)
- CG7992 (uncharacterized protein)
- CG8492 (uncharacterized protein)
- CG8500 (uncharacterized protein)
- CG9171 (uncharacterized protein)
- chn (charlatan)
- Cpr62Bc (Cuticular protein 62Bc)
- cv-c (crossveinless c)
- Dab (Disabled)
- Dgk (Diacyl glycerol kinase)
- Dop1R1 (Dopamine 1-like receptor 1)
- Drep2 (DNA fragmentation factor-related protein 2)
- eag (ether a go-go)
- eIF4EHP (eukaryotic translation initiation factor 4E homologous protein)
- EndoB (Endophilin B)
- ex (expanded)
- fmt (fiery mountain)
- fne (found in neurons)
- futsch (futsch)
- Gem3 (Gemin 3)
- hwt (heavyweight)
- kkv (krotzkopf verkehrt)
- lola (longitudinals lacking)
- LpR2 (Lipophorin receptor 2)
- Mal-A5 (Maltase A5)
- Met (Methoprene-tolerant)
- Mp (Multiplexin)
- Muc91C (Mucin 91C)
- Naus (Nausicaa)
- NetB (Netrin-B)
- NijA (Ninjurin A)
- Oct-TyrR (Octopamine-Tyramine receptor)
- onecut (onecut)
- Opa1 (Optic atrophy 1)
- Osi7 (Osiris 7)
- Osi9 (Osiris 9)
- Pex11c (Peroxin 11c)
- pns (pinstripe)
- PolI (DNA polymerase iota)
- prd1 (pruning defect 1)
- Rbfox1 (RNA-binding Fox protein 1)
- RhoGAP93B (Rho GTPase activating protein at 93B)
- Rim (Rab3 interacting molecule)
- Rsod (Related to Sod)
- rtv (retroactive)
- scrt (scratch)
- sff (sugar-free frosting)
- SIFa (SIFamide)
- smo (smoothened)
- sNPF-R (short neuropeptide F receptor)
- Spt20 (Spt20)
- Syn (Synapsin)
- Trf2 (TATA box binding protein-related factor 2)
- trh (trachealess)
- Tsp42Ef (Tetraspanin 42Ef)
- twit (target of wit)
- Ubx (Ultrabithorax)
- uif (uninflatable)
- Unc-76 (Uncoordinated 76)
- verm (vermiform)
- zfh1 (Zn finger homeodomain 1)

microRNA family: miR-960-5p/12-5p
